GO term: 1-phosphatidylinositol-3-kinase regulator activity
Species: Xenopus tropicalis
Database: Gene Ontology annotations
Description: Modulates the activity of the enzyme 1-phosphatidylinositol-3-kinase activity.
Identifier: GO:0046935
Synonyms: 1-phosphatidylinositol 3-kinase regulator activity
Parent terms: is a kinase regulator activity
Aspect: molecular function
Evidence codes: IBA biological aspect of ancestor; IEA electronic annotation

Genes annotated directly (5):
- pik3r1 (phosphoinositide-3-kinase regulatory subunit 1): enables, IBA
- pik3r2 (phosphoinositide-3-kinase regulatory subunit 2): enables, IBA
- pik3r3 (phosphoinositide-3-kinase regulatory subunit 3): enables, IBA
- pik3r5 (phosphoinositide-3-kinase regulatory subunit 5): enables, IEA; IBA
- pik3r6 (phosphoinositide-3-kinase regulatory subunit 6): enables, IEA; IBA
